Disease: neurogenic scapuloperoneal syndrome Kaeser type
Species: Xenopus tropicalis
Database: Alliance of Genome Resources disease annotations
Description: A myopathy characterized by adult onset of foot dorsiflexor weakness, peroneal muscle weakness, scapuloperoneal weakness, and shoulder girdle muscle atrophy that has material basis in heterozygous mutation in DES on chromosome 2q35.
Identifier: DOID:0111551
Synonyms: Kaeser syndrome; scapuloperoneal syndrome, neurogenic type, of Kaeser; scapuloperoneal syndrome type Kaeser; SCPNK; Stark-Kaeser syndrome
Parent terms: is a autosomal dominant disease; is a spinal muscular atrophy; is a myopathy; is a Nervous System Heredodegenerative Disorders
Evidence codes: IEA electronic annotation

Associated genes (1):
- des (desmin, gene 1): implicated via orthology, IEA based on DES (Hsa)
